# Biliary epithelial cell, Liver

Organism: Mus musculus
Source: CellMarker 2.0
Tissue: Liver
Condition: normal

Marker genes (4):
- Spp1 (secreted phosphoprotein 1): experiment (PMID 31080135)
- Epcam (epithelial cell adhesion molecule): experiment (PMID 31080135)
- Krt19 (keratin 19): experiment (PMID 31080135)
- Cldn3 (claudin 3): experiment (PMID 31080135)

Papers: YAP, but Not RSPO-LGR4/5, Signaling in Biliary Epithelial Cells Promotes a Ductular Reaction in Response to Liver Injury. Cell stem cell 2019 (PMID 31080135)
